Organism: Candida parapsilosis CDC317
Source: Gene Ontology annotations
Aspect: biological process
Evidence codes: IEA electronic annotation

Genes annotated directly (3):
- ADE5,7 (bifunctional aminoimidazole ribotide synthase/glycinamide ribotide synthase): acts upstream of or within, IEA
- MIS11 (trifunctional formate-tetrahydrofolate ligase/methenyltetrahydrofolate cyclohydrolase/methylenetetrahydrofolate dehydrogenase): acts upstream of or within, IEA
- ADE4 (amidophosphoribosyltransferase): acts upstream of or within, IEA

Further genes annotated to more specific terms (2):
ADE1, MET6

GO term: purine nucleobase biosynthetic process
The chemical reactions and pathways resulting in the formation of purine nucleobases, one of the two classes of nitrogen-containing ring compounds found in DNA and RNA, which include adenine and guanine.
Identifier: GO:0009113
Synonyms: purine base anabolism; purine base biosynthesis; purine base biosynthetic process; purine base formation; purine base synthesis
Parent terms: is a purine nucleobase metabolic process; is a nucleobase biosynthetic process; is a purine-containing compound biosynthetic process
Child terms with annotated genes: adenine biosynthetic process (2)
